Organism: Rattus norvegicus
Source: Rat Genome Database, Mammalian Phenotype annotations

Genes whose perturbation gives this phenotype (1):
- Gla (galactosidase, alpha): PMID:36660199

Phenotype: abnormal sleep duration
any anomaly in the amount of time spent asleep in a defined period of time
Identifier: MP:0021198
Parent terms: is a abnormal sleep behavior
